Organism: Canis lupus familiaris
Source: Gene Ontology annotations
Aspect: biological process
Evidence codes: IEA electronic annotation

Genes annotated directly (1):
- PVALB (parvalbumin): involved in, IEA

GO term: inhibitory chemical synaptic transmission
Synaptic transmission that results in an inhibitory postsynaptic potential.
Identifier: GO:0098977
Parent terms: is a chemical synaptic transmission
